OCT4 (POU class 5 homeobox 1)
Homo sapiens, UniBind robust binding sites

Method: ChIP-seq peaks with a well-placed motif match, within 1000 bases of a transcription start site; from most of the collection's experiments

Genes with a site, most supported first (13):
- TACC2 (transforming acidic coiled-coil containing protein 2)
- PRICKLE1 (prickle planar cell polarity protein 1)
- AC024909.1
- USP44 (ubiquitin specific peptidase 44)
- PGAM1P5 (phosphoglycerate mutase 1 pseudogene 5)
- OBI1 (ORC ubiquitin ligase 1)
- TEKT3 (tektin 3)
- PIPOX (pipecolic acid and sarcosine oxidase)
- SLFN12 (schlafen family member 12)
- FBXO40 (F-box protein 40)
- RPL36P7 (ribosomal protein L36 pseudogene 7)
- ENSG00000251526
- LZTS1-AS1 (LZTS1 antisense RNA 1)
